GO term: glycerophospholipid phospholipase A1 activity
Species: Sus scrofa
Database: Gene Ontology annotations
Description: Catalysis of the reaction: a 1,2-diacyl-sn-glycero-3-phospholipid + H2O = a 2-acyl-sn-glycero-3-phospholipid + a fatty acid + H+. Note that the substrate has a diacyl group attached to the glycerol group.
Identifier: GO:0008970
Parent terms: is a A1-type glycerophospholipase activity
Aspect: molecular function
Evidence codes: IBA biological aspect of ancestor; IEA electronic annotation; ISS sequence or structural similarity

Genes annotated directly (8):
- PLA1A (phospholipase A1 member A): enables, IBA; IEA
- PLAAT1 (phospholipase A and acyltransferase 1): enables, IBA; IEA
- PLAAT5 (phospholipase A and acyltransferase 5): enables, IBA; IEA
- LPL (lipoprotein lipase): enables, IBA; IEA; ISS
- ABHD3 (abhydrolase domain containing 3, phospholipase): enables, IEA; IBA
- LIPC (lipase C, hepatic type): enables, IEA; IBA
- LIPG (lipase G, endothelial type): enables, IEA; IBA
- PLA2G15 (phospholipase A2 group XV): enables, IEA

Genes annotated directly: enables, IBA (5):
- PLAAT3 (phospholipase A and acyltransferase 3)
- PNLIP (pancreatic lipase)
- PNLIPRP1 (pancreatic lipase related protein 1)
- PNLIPRP2 (pancreatic lipase related protein 2)
- PNLIPRP3 (pancreatic lipase related protein 3)
